# malignant pleural mesothelioma

Organism: Drosophila melanogaster
Source: Alliance of Genome Resources disease annotations
Evidence codes: IEA electronic annotation

A pleural cancer that has material basis in mesothelium cells.

Associated genes (16):
- caly (calypso): marker via orthology, IEA based on BAP1 (Hsa)
- E(z) (Enhancer of zeste): marker via orthology, IEA based on EZH2 (Hsa)
- E5 (E5): marker via orthology, IEA based on EMX2 (Hsa)
- ems (empty spiracles): marker via orthology, IEA based on EMX2 (Hsa)
- Fmr1 (Fragile X messenger ribonucleoprotein 1): implicated, CEA (P{UAS-Fmr1.Z}unspecified) PMID:26425438
- JhI-21 (Juvenile hormone Inducible-21): marker via orthology, IEA based on SLC7A5 (Hsa)
- Mer (Merlin): implicated via orthology, IEA based on NF2 (Hsa)
- Mlh1 (Mlh1): marker via orthology, IEA based on MLH1 (Hsa)
- mnd (minidiscs): marker via orthology, IEA based on SLC7A5 (Hsa)
- nAChRalpha5 (nicotinic Acetylcholine Receptor alpha5): implicated via orthology, IEA based on CHRNA7 (Hsa)
- nAChRalpha6 (nicotinic Acetylcholine Receptor alpha6): implicated via orthology, IEA based on CHRNA7 (Hsa)
- nAChRalpha7 (nicotinic Acetylcholine Receptor alpha7): implicated via orthology, IEA based on CHRNA7 (Hsa)
- Set2 (SET domain containing 2): implicated via orthology, IEA based on SETD2 (Hsa) | marker via orthology, IEA based on SETD2 (Hsa)
- smo (smoothened): marker via orthology, IEA based on SMO (Hsa)
- tai (taiman): marker via orthology, IEA based on NCOA2 (Hsa)
- Utx (Utx histone demethylase): marker via orthology, IEA based on KDM6A (Hsa)

Identifier: DOID:7474
Synonyms: malignant mesothelioma of pleura
Parent terms: is a respiratory system cancer; is a malignant mesothelioma; is a pleural cancer
